actin cortical patch organization
Nakaseomyces glabratus CBS 138, Gene Ontology annotations

A process that is carried out at the cellular level and results in the assembly, arrangement of constituent parts, or disassembly of an actin cortical patch, a discrete actin-containing structure found at the plasma membrane in cells, at sites of endocytosis.

Identifier: GO:0044396
Synonyms: actin cortical patch organisation
Parent terms: is a cellular component organization; part of cortical actin cytoskeleton organization
Child terms with annotated genes: actin cortical patch assembly (2)
Aspect: biological process
Evidence codes: IEA electronic annotation

Genes annotated directly: acts upstream of or within, IEA (5):
CAGL0B02035g, CAP2, CAGL0K02783g, CAGL0L08338g, PFY1

Further genes annotated to more specific terms (2):
- CAGL0G09735g
- CAGL0K03487g
